Gene group: Basigin family 
Species: Homo sapiens
Database: HGNC gene groups
Description: References: PMID:12792908.
Identifier: HGNC group 1669
Parent terms: subgroup of Immunoglobulin like domain containing

Members (3):
- BSG (basigin (Ok blood group))
- EMB (embigin)
- NPTN (neuroplastin)
